Organism: Homo sapiens
Source: Alliance of Genome Resources disease annotations
Evidence codes: IAGP association of genotype and phenotype; IEA electronic annotation

Associated genes (4):
- MYO7A (myosin VIIA): implicated, IAGP PMID:21901789
- PAX6 (paired box 6): implicated, IAGP PMID:15629294
- AHR (aryl hydrocarbon receptor): implicated, IAGP | implicated via orthology, IEA based on Ahr (Mmu)
- LHX2 (LIM homeobox 2): implicated via orthology, IEA based on lhx2b (Dre)

Further genes annotated to more specific terms (5):
- FGF14 (fibroblast growth factor 14)
- FRMD7 (FERM domain containing 7)
- GPR143 (G protein-coupled receptor 143)
- ROBO1 (roundabout guidance receptor 1)
- SLC38A8 (solute carrier family 38 member 8)

Disease: congenital nystagmus
A pathologic nystagmus, present at birth, characterized by involuntary, rhythmic eye movements; oscillations are usually horizontal in direction.
Identifier: DOID:9649
Synonyms: infantile nystagmus
Parent terms: is a physical disorder; is a Infant, Newborn, Diseases; is a pathologic nystagmus
Child terms with annotated genes: spinocerebellar ataxia 27A (1); congenital nystagmus 1 (1); congenital nystagmus 6 (1); autosomal recessive congenital nystagmus (1); Foveal Hypoplasia (2)
